positive regulation of T cell differentiation
Gallus gallus, Gene Ontology annotations

Any process that activates or increases the frequency, rate or extent of T cell differentiation.

Identifier: GO:0045582
Synonyms: positive regulation of T lymphocyte differentiation; positive regulation of T-cell differentiation; positive regulation of T-lymphocyte differentiation; up regulation of T cell differentiation; up-regulation of T cell differentiation; upregulation of T cell differentiation
Parent terms: is a regulation of T cell differentiation; is a positive regulation of lymphocyte differentiation; is a positive regulation of T cell activation
Regulates: positively regulates T cell differentiation
Child terms with annotated genes: positive regulation of T cell differentiation in thymus (3); positive regulation of memory T cell differentiation (1); positive regulation of gamma-delta T cell differentiation (2); positive regulation of regulatory T cell differentiation (5); positive regulation of alpha-beta T cell differentiation (14); positive regulation of pro-T cell differentiation (1)
Aspect: biological process
Evidence codes: IEA electronic annotation; ISS sequence or structural similarity

Genes annotated directly (1):
- GATA3 (GATA binding protein 3): involved in, ISS; IEA

Genes annotated directly: involved in, IEA (5):
PIK3R6, PPP1R36, RAG1, RHOH, ZMIZ1

Further genes annotated to more specific terms (22):
EP300, SHH, NCKAP1L, AMBRA1, BRD2, IHH, ZBTB7B, ANXA1, DUSP10, RASGRP1, GLI3, A0A8V0XY91, SOX12, BCL6, RUNX3, NFKBIZ, PCK1, RARA, PCASP1, OPA1, A0A8V0YNK0, PRKCZ
